Curated gene-disease associations, Comparative Toxicogenomics Database
Organism: Homo sapiens
Each line gives the genes, then the name.

NPC1 (PMID 21273508); PDE8B (PMID 20085714) -> Dysarthria
ELP1 (OMIM 223900) -> Dysautonomia, Familial
NLRP3 (PMID 40602439); TLR4 (PMID 35390362) -> Dysbiosis
SASH1 (OMIM 127500) -> Dyschromatosis Universalis Hereditaria 1
ADAR (OMIM 127400) -> Dyschromatosis symmetrica hereditaria 1
ATP8A2 (OMIM 615268); VLDLR (OMIM 224050) -> Dysequilibrium syndrome
FGA (OMIM 616004); FGB (OMIM 616004); FGG (OMIM 616004) -> Dysfibrinogenemia, Congenital
IGKC (PMID 3931219) -> Dysgammaglobulinemia
PRRX1 (PMID 23444262) -> Dysgnathia complex
TERC (OMIM 127550); TERT (OMIM 127550); TINF2 (OMIM 127550) -> Dyskeratosis Congenita, Autosomal Dominant
NHP2 (OMIM 224230); NOP10 (OMIM 224230) -> Dyskeratosis Congenita, Autosomal Recessive
ADCY5 (OMIM 606703) -> Dyskinesia, Familial, with Facial Myokymia
DNAAF4 (OMIM 127700); SLC6A3 (PMID 35940320) -> Dyslexia
AVP (PMID 10440088); OXT (PMID 10440088) -> Dysmenorrhea
ACTB (PMID 16685646) -> Dysostoses
FKRP (PMID 29571322); NPPB (PMID 20339970) -> Dyspnea
HSPG2 (PMID 11279527) -> Dyssegmental dysplasia
HNMT (PMID 33310825); RAI1 (PMID 19752160) -> Dyssomnias
ATP1A3 (PMID 15260953, 24631656) -> Dystonia 12
PRKRA (PMID 25554729) -> Dystonia 16
TAF1 (OMIM 314250) -> Dystonia 3, Torsion, X-Linked
THAP1 (PMID 19182804) -> Dystonia 6, torsion
TOR1A (OMIM 128100) -> Dystonia musculorum deformans type 1
HPCA (OMIM 224500) -> Dystonia musculorum deformans type 2
SPR (PMID 25526675) -> Dystonia, Dopa-Responsive, due to Sepiapterin Reductase Deficiency
GCH1 (PMID 10825351) -> Dystonia, Dopa-responsive
SLC39A14 (PMID 36152728) -> Dystonia-Parkinsonism, Adult-Onset
TTR (OMIM 145680) -> Dystransthyretinemic Euthyroidal Hyperthyroxinemia
EDARADD (OMIM 614940) -> ECTODERMAL DYSPLASIA 11A, HYPOHIDROTIC/HAIR/TOOTH TYPE, AUTOSOMAL DOMINANT
KDF1 (OMIM 617337) -> ECTODERMAL DYSPLASIA 12, HYPOHIDROTIC/HAIR/TOOTH/NAIL TYPE
KREMEN1 (OMIM 617392) -> ECTODERMAL DYSPLASIA 13, HAIR/TOOTH TYPE
HOXC13 (PMID 24239177); KRT85 (OMIM 602032) -> ECTODERMAL DYSPLASIA 4, HAIR/NAIL TYPE
KRT74 (OMIM 614929) -> ECTODERMAL DYSPLASIA 7, HAIR/NAIL TYPE
HOXC13 (OMIM 614931) -> ECTODERMAL DYSPLASIA 9, HAIR/NAIL TYPE
NECTIN4 (OMIM 613573) -> ECTODERMAL DYSPLASIA-SYNDACTYLY SYNDROME 1
GRHL2 (OMIM 616029) -> ECTODERMAL DYSPLASIA/SHORT STATURE SYNDROME
FBN1 (OMIM 129600) -> ECTOPIA LENTIS 1, ISOLATED, AUTOSOMAL DOMINANT
ADAMTSL4 (OMIM 225100) -> ECTOPIA LENTIS 2, ISOLATED, AUTOSOMAL RECESSIVE
MIR184 (OMIM 614303) -> EDICT SYNDROME
CYP2B6 (OMIM 614546) -> EFAVIRENZ, POOR METABOLISM OF
